Organism: Rattus norvegicus
Source: DrugCentral

Targets (7):
- Adra1a (adrenoceptor alpha 1A): pEC50 7.92; gpcr
- Adra1b (adrenoceptor alpha 1B): pEC50 7.92; gpcr
- Adra1d (adrenoceptor alpha 1D): pEC50 7.92; gpcr
- Adra2a (adrenoceptor alpha 2A): pKi 8.24; gpcr
- Adra2b (adrenoceptor alpha 2B): pKi 8.24; gpcr
- Adra2c (adrenoceptor alpha 2C): pKi 8.24; gpcr
- Nisch (nischarin): pKi 6.61; unclassified

Compound: naphazoline
